Pontoneocerebellar Hypoplasia
Homo sapiens, Enrichr library GeDiPNet 2023

Set type: genes associated with a disease
Resource: http://gedipnet.bicnirrh.res.in/

Genes (20):
- TSEN15 (tRNA splicing endonuclease subunit 15)
- TSEN34 (tRNA splicing endonuclease subunit 34)
- EXOSC9 (exosome component 9)
- EXOSC8 (exosome component 8)
- CASK (calcium/calmodulin dependent serine protein kinase)
- SEPSECS (Sep (O-phosphoserine) tRNA:Sec (selenocysteine) tRNA synthase)
- TSEN54 (tRNA splicing endonuclease subunit 54)
- PCLO (piccolo presynaptic cytomatrix protein)
- CHMP1A (charged multivesicular body protein 1A)
- AGTPBP1 (ATP/GTP binding carboxypeptidase 1)
- CLP1 (cleavage factor polyribonucleotide kinase subunit 1)
- VPS53 (VPS53 subunit of GARP complex)
- AMPD2 (adenosine monophosphate deaminase 2)
- TSEN2 (tRNA splicing endonuclease subunit 2)
- TOE1 (target of EGR1, exonuclease)
- RARS2 (arginyl-tRNA synthetase 2, mitochondrial)
- VRK1 (VRK serine/threonine kinase 1)
- MKRN2OS (MKRN2 opposite strand)
- TBC1D23 (TBC1 domain family member 23)
- EXOSC3 (exosome component 3)
